Yaf2 (YY1 associated factor 2)
Mus musculus, ChIP-Atlas target genes

Method: ChIP-seq peaks within 5 kb of the transcription start site, averaged over public experiments; at most 1,000 genes are listed

Genes ranked by mean peak score (552):
Cldn34d, Brox, Aida, Tcstv3, Gm3739, Gm2237, 2610042L04Rik, Duxf4, Gm3752, Sspn, Gm3636, Gm3667, Erdr1x, Tmem125, Gm13285, Gm13278, Gm3264, Ifnz, Gas2, Fancf, Fbxo46, Meiosin, Zfp280d, Rab8a, Anp32b,
Ppp2r5a, Tesmin, Rrs1, Adhfe1, Fcgr3, Gm5796, Speer4e2, Fignl2, Neto2, Tjp3, Pip5k1c, Ciart, Poli, Sfi1, Ptpn3, Gm13277, Dynlt2a2, Dynlt2a3, Gm51573, Ss18, Gm10406, A430005L14Rik, Klhl22, Tcte3, Ermardl1,
Zfp692, Kbtbd6, Gm13290, Gm13289, Tmem80, Deaf1, Ddhd2, Spop, Gm13276, Ermardl2, Prmt3, Mllt1, Zfp991, Ppp1r13b, Ccdc177, Gm13279, Gm13275, Celsr2, Cops7a, Usp10, H4c12, H2bc15, H2ac15, Atl3, Gm13287,
Kcnc3, Spats2, Sema6b, Pus3, Marchf3, Ddx25, Smarca5, Pyurf, Speer4e1, Dlk1, Tgds, Gpr180, Shmt1, Rbm46, Trim44, Lhx8, Ptma, Ifrd2, Pogk, Romo1, Nfs1, Pcbp1, Ercc6l2, Nfix, Lonrf1,
Syne2, Pfn4, Myo5a, C1ql1, Crlf3, Trmo, Slc23a2, Klhl35, Gm21149, Fbxo33, Ubr5, Tmem131l, Usp2, Stag3, Gpc2, Dusp5, Snx18, Usp44, Sned1, Klf4, Mga, Ube2q2, Asns, Ube2q1, Smc1b,
Inafm2, Nptx2, Nfib, Btg3, Ubfd1, Gm13288, Ears2, Igf1r, Dock3, Gnai1, Kcnj4, Rybp, Sdf4, B3galt6, Abca1, Wee1, Smim19, Slc20a2, Errfi1, Ccne2, E2f1, Cdv3, Klf9, Nkap, Thap4,
Tbx18, Atg4b, Abca2, Mapk8, B3glct, Igfbp4, Slc7a2, Mars2, Ly6g6f, Acot7, Abhd16a, Gm13272, Tbc1d16, Ccdc40, Bid, Zbtb35, Rasd2, Wnt5b, Usp6nl, Por, Tmem271rt, Rnf157, Ski, Slc35b2, Sil1,
Pdzrn3, Frat1, Vps16, Rpl17, Pced1a, BC031181, Pik3ip1, Pcgf5, Tasor, Pkd1, Hdac2, Speer4a1, U2af2, Rnaset2b, Rnaset2a, Wasf3, Klf1, Tacc1, Tmem250, Prps1l3, Neurl1a, Mipol1, Nin, Zfp341, Rmp64,
Dtwd2, Zfp318, St8sia5, Fam241a, Ptp4a2, Zfp978, Rabl6, Mafa, Gm3411, Pik3c3, Glrb, Ybx2, Rasal2, Tmem134, Eif5a2, Aip, Vars1, Rac3, Nup210, H2bc4, H2ac6, D17H6S56E-5, Zfp438, Rras2, Qser1,
Unc13a, Ptprs, Phf10, Jak3, Gde1, Galnt2, Tmem165, Rflnb, Degs1, Tead1, Rasip1, Ptbp3, Nxn, Grb10, Cdk6, Map3k15, Slc44a1, Riox1, Mroh1, Isl1, H4c8, H3c8, H2ac10, Gpbp1, Bcr,
Zdbf2, Rad54b, Dnmt3b, Cebpa, Ccdc85c, Ptpdc1, Phf20, Ddi2, Ctnna1, Hoxd1, Gbx1, Nudt9, Lratd2, Hoxc9, Zbtb46, Cul1, Cep63, Anapc13, Dux, Dock9, Cnih3, Rabep2, Phyhipl, Washc4, Ube3d,
Pam, Nexmif, Dop1a, Crtap, Usp15, Runx1t1, Hip1r, Cgas, Tssk6, Obi1, Ndufa13, Ccdc9, Sod2, Gsto1, Gsc, Fmnl3, Akap1, Phox2a, Coprs, Tbpl1, Stmn1, Sec24b, Rpl10a, Ppat, Paics,
Mdga1, Itpka, Crmp1, Slc2a1, Mef2a, Maco1, Ddx4, Cpeb1, Zfp996, Stt3b, Rbmxl2, Ivns1abp, Exd1, Chp1, Trpc1, Otud7a, Nav2, Mto1, Insm1, Bod1l, Asap1, Usp31, Unc5a, Tbc1d24, Suclg2,
Rnf216, Prkar2a, Ntn3, Igfbp3, Ap3m1, Adk, Speer4d, Oard1, Nfya, Ehd1, Atic, Tpt1, Ndst2, Metap2, Lmtk2, Jazf1, Igsf3, Aldh1a2, Etnk1, Arid5a, Snx5, Rheb, Pdk1, Mob1a, Mgme1,
Gm21190, Rundc3b, Rplp0, H2ax, Dipk2a, Ctnnd2, Tmem185b, Tigd5, Ppp1r3e, Gtf2ird2, Eef1d, Pnkd, Piezo1, Gbx2, Foxo1, Ddah1, Mycbp2, Map3k3, Blvra, Sptbn2, Septin5, Septin3, Oxr1, Lrig3, Jcad,
Il17rd, Gp1bb, Cox5a, Comp, Ola1, Focad, Unc5d, Tet3, Tdrkh, Slc39a6, Rmi2, Galnt10, Elp2, Rab10, Pigw, Myo19, Itgb5, Hint1, Dpy19l1, Ccm2, Brf1, Uqcc2, Tatdn2, Nedd4l, Mmaa,
Mat2a, Klrg2, Il17d, Fnip2, Dlgap3, Cmip, Rnf130, Prickle1, Hmces, Aftph, Zbtb44, Ecpas, E2f7, Tfdp2, Slc25a46, Scap, Pbx3, Madd, Lmnb1, Wrnip1, Ovol2, Jak1, Sertad4, Plcl1, Pde8a,
Myb, Hoxa4, Atmin, Akt2, 1110032F04Rik, Tmem64, Cnnm1, Atrnl1, Aff1, Snn, Reep6, Pcsk4, Srsf10, Slc38a9, Rsl1d1, Rap1gds1, Prrt2, Maz, Asah1, Spmip4, Slbp, Prkdc, Mcm4, Gpr84, Fkbp5,
Clptm1l, B4galnt1, Ubash3b, Taf4b, Rims2, Micall1, Map7d2, Kcng3, Gng12, Fut7, Cobll1, Cntln, Zhx1, Tmem109, Mtdh, Hectd2, Gpr62, Dlgap4, Cdt1, Srcin1, Epb41l2, Suz12, Slc25a36, Sipa1l2, Opn3,
Klhl21, Chml, Chka, Cacna2d1, Podxl, Misp3, Jph1, Cmc1, Bcap29, Tpgs2, Lrrc10b, Coro6, Capn10, Ap1s1, AW554918, Slc30a1, Rbm14, Gm21992, Bicc1, Parp11, Mgat5b, Lrp2, Cers6, Ccdc117, Bfsp1,
Top1, Ppfibp1, Hps5, Gtf2h1, Dexi, Clec16a, Zfp36l2, Larp1b, Fam169a, E2f6, Trim62, Sipa1l1, Noct, Malt1, Golm2, Cbx2, Utf1, Entrep2, Cacna1b, Bnc1, Jarid2, Foxo6, Afg2b, Fli1, Casp7,
Ank1, Mrfap1, Lnpk, Dennd5b, Wdr47, Rfx2, Mrpl22, Gemin5, Cd47, Mrs2, Flt3, Cdyl, Cdca7l, Pom121, Erlin1, Dnajc3, Cep41, Carm1, Asphd2, Amigo1, Man1a2, Simc1, Ddx21, Slc22a23, Smad2,
Vsig10, Impa2
